Organism: Homo sapiens
Source: miEAA, NPInter mature

microRNAs (14):
- hsa-miR-142-3p
- hsa-miR-140-3p
- hsa-miR-4330
- hsa-miR-125a-3p
- hsa-miR-138-2-3p
- hsa-miR-670-3p
- hsa-miR-125b-1-3p
- hsa-miR-2114-3p
- hsa-miR-103b
- hsa-miR-10b-3p
- hsa-miR-876-3p
- hsa-miR-575
- hsa-miR-24-2-5p
- hsa-miR-4319

microRNA set: TMEM177
